# regulation of heart rate by cardiac conduction (GO:0086091)

Organism: Homo sapiens
Source: miEAA, GO Annotations indirect mature

microRNAs (596):
hsa-let-7a-3p, hsa-let-7a-5p, hsa-let-7b-3p, hsa-let-7b-5p, hsa-let-7d-5p, hsa-let-7e-5p, hsa-let-7f-1-3p, hsa-let-7f-2-3p, hsa-miR-1-3p, hsa-miR-100-5p, hsa-miR-103a-3p, hsa-miR-106a-5p, hsa-miR-106b-5p, hsa-miR-107, hsa-miR-10b-3p, hsa-miR-1185-1-3p, hsa-miR-1185-2-3p, hsa-miR-1205, hsa-miR-1206, hsa-miR-1207-5p, hsa-miR-122-5p, hsa-miR-1225-3p, hsa-miR-1228-3p, hsa-miR-122b-5p, hsa-miR-1233-3p,
hsa-miR-1233-5p, hsa-miR-1238-3p, hsa-miR-124-3p, hsa-miR-1247-3p, hsa-miR-1249-5p, hsa-miR-1253, hsa-miR-125a-3p, hsa-miR-126-5p, hsa-miR-1261, hsa-miR-1266-3p, hsa-miR-1275, hsa-miR-1277-5p, hsa-miR-128-3p, hsa-miR-1285-3p, hsa-miR-1286, hsa-miR-1288-3p, hsa-miR-1289, hsa-miR-129-5p, hsa-miR-1295b-3p, hsa-miR-1296-3p, hsa-miR-1304-5p, hsa-miR-1306-5p, hsa-miR-1321, hsa-miR-133a-3p, hsa-miR-133b,
hsa-miR-1343-5p, hsa-miR-136-3p, hsa-miR-136-5p, hsa-miR-139-5p, hsa-miR-142-3p, hsa-miR-143-3p, hsa-miR-143-5p, hsa-miR-1468-3p, hsa-miR-149-3p, hsa-miR-149-5p, hsa-miR-150-5p, hsa-miR-152-5p, hsa-miR-155-5p, hsa-miR-15a-3p, hsa-miR-15b-5p, hsa-miR-16-5p, hsa-miR-17-5p, hsa-miR-181d-3p, hsa-miR-182-3p, hsa-miR-182-5p, hsa-miR-1827, hsa-miR-185-3p, hsa-miR-185-5p, hsa-miR-186-3p, hsa-miR-186-5p,
hsa-miR-1909-3p, hsa-miR-190a-3p, hsa-miR-1910-3p, hsa-miR-1911-3p, hsa-miR-1914-3p, hsa-miR-192-5p, hsa-miR-194-3p, hsa-miR-194-5p, hsa-miR-196a-3p, hsa-miR-196a-5p, hsa-miR-196b-5p, hsa-miR-1976, hsa-miR-199a-5p, hsa-miR-19a-3p, hsa-miR-19a-5p, hsa-miR-19b-1-5p, hsa-miR-19b-2-5p, hsa-miR-19b-3p, hsa-miR-200c-5p, hsa-miR-203a-3p, hsa-miR-203a-5p, hsa-miR-203b-3p, hsa-miR-204-5p, hsa-miR-2052, hsa-miR-2053,
hsa-miR-206, hsa-miR-208a-3p, hsa-miR-208a-5p, hsa-miR-208b-3p, hsa-miR-208b-5p, hsa-miR-20a-5p, hsa-miR-20b-5p, hsa-miR-21-5p, hsa-miR-210-3p, hsa-miR-211-5p, hsa-miR-2110, hsa-miR-2115-3p, hsa-miR-212-3p, hsa-miR-214-3p, hsa-miR-214-5p, hsa-miR-215-3p, hsa-miR-221-3p, hsa-miR-222-3p, hsa-miR-223-5p, hsa-miR-2355-5p, hsa-miR-2392, hsa-miR-24-3p, hsa-miR-2467-3p, hsa-miR-25-3p, hsa-miR-26a-5p,
hsa-miR-26b-3p, hsa-miR-26b-5p, hsa-miR-28-5p, hsa-miR-296-3p, hsa-miR-297, hsa-miR-29a-3p, hsa-miR-29b-3p, hsa-miR-29c-3p, hsa-miR-300, hsa-miR-302a-3p, hsa-miR-302a-5p, hsa-miR-302b-3p, hsa-miR-302c-3p, hsa-miR-302d-3p, hsa-miR-302e, hsa-miR-3065-5p, hsa-miR-30a-3p, hsa-miR-30a-5p, hsa-miR-30c-1-3p, hsa-miR-30c-2-3p, hsa-miR-30c-5p, hsa-miR-30e-3p, hsa-miR-31-5p, hsa-miR-3120-5p, hsa-miR-3124-3p,
hsa-miR-3133, hsa-miR-3139, hsa-miR-3140-3p, hsa-miR-3147, hsa-miR-3150a-3p, hsa-miR-3151-5p, hsa-miR-3162-3p, hsa-miR-3173-3p, hsa-miR-3175, hsa-miR-3179, hsa-miR-3184-5p, hsa-miR-3187-5p, hsa-miR-3191-3p, hsa-miR-3198, hsa-miR-32-3p, hsa-miR-3201, hsa-miR-320a-3p, hsa-miR-323a-5p, hsa-miR-328-3p, hsa-miR-329-3p, hsa-miR-329-5p, hsa-miR-331-5p, hsa-miR-335-3p, hsa-miR-335-5p, hsa-miR-338-5p,
hsa-miR-33a-3p, hsa-miR-34a-5p, hsa-miR-34b-5p, hsa-miR-34c-5p, hsa-miR-3605-5p, hsa-miR-3609, hsa-miR-361-3p, hsa-miR-361-5p, hsa-miR-3613-3p, hsa-miR-3619-5p, hsa-miR-362-3p, hsa-miR-3646, hsa-miR-3662, hsa-miR-3664-3p, hsa-miR-3677-5p, hsa-miR-3685, hsa-miR-3689d, hsa-miR-372-3p, hsa-miR-373-3p, hsa-miR-374a-3p, hsa-miR-376a-3p, hsa-miR-376b-3p, hsa-miR-377-5p, hsa-miR-378a-5p, hsa-miR-381-3p,
hsa-miR-384, hsa-miR-3924, hsa-miR-3927-3p, hsa-miR-3934-5p, hsa-miR-3938, hsa-miR-3941, hsa-miR-3943, hsa-miR-3973, hsa-miR-3977, hsa-miR-409-3p, hsa-miR-423-5p, hsa-miR-4257, hsa-miR-4260, hsa-miR-4264, hsa-miR-4270, hsa-miR-4271, hsa-miR-4276, hsa-miR-4277, hsa-miR-4279, hsa-miR-4281, hsa-miR-4283, hsa-miR-4284, hsa-miR-4294, hsa-miR-4299, hsa-miR-4300,
hsa-miR-4309, hsa-miR-4313, hsa-miR-4418, hsa-miR-4421, hsa-miR-4425, hsa-miR-4426, hsa-miR-4433a-3p, hsa-miR-4433b-3p, hsa-miR-4434, hsa-miR-4441, hsa-miR-4445-5p, hsa-miR-4446-3p, hsa-miR-4446-5p, hsa-miR-4447, hsa-miR-4450, hsa-miR-4463, hsa-miR-4464, hsa-miR-4468, hsa-miR-4470, hsa-miR-4471, hsa-miR-4472, hsa-miR-4487, hsa-miR-4489, hsa-miR-4492, hsa-miR-4495,
hsa-miR-4498, hsa-miR-449c-5p, hsa-miR-4505, hsa-miR-450a-2-3p, hsa-miR-4510, hsa-miR-4514, hsa-miR-4516, hsa-miR-4517, hsa-miR-4525, hsa-miR-4530, hsa-miR-4534, hsa-miR-4537, hsa-miR-4540, hsa-miR-455-3p, hsa-miR-4632-3p, hsa-miR-4635, hsa-miR-4638-5p, hsa-miR-4640-3p, hsa-miR-4642, hsa-miR-4645-5p, hsa-miR-4647, hsa-miR-4655-5p, hsa-miR-4662a-5p, hsa-miR-4662b, hsa-miR-4665-5p,
hsa-miR-4666a-3p, hsa-miR-4667-3p, hsa-miR-4668-5p, hsa-miR-4673, hsa-miR-4680-5p, hsa-miR-4691-3p, hsa-miR-4691-5p, hsa-miR-4692, hsa-miR-4708-3p, hsa-miR-4708-5p, hsa-miR-4710, hsa-miR-4711-3p, hsa-miR-4717-5p, hsa-miR-4720-5p, hsa-miR-4722-3p, hsa-miR-4722-5p, hsa-miR-4723-5p, hsa-miR-4725-3p, hsa-miR-4728-5p, hsa-miR-4731-3p, hsa-miR-4731-5p, hsa-miR-4739, hsa-miR-4743-3p, hsa-miR-4743-5p, hsa-miR-4746-3p,
hsa-miR-4748, hsa-miR-4755-3p, hsa-miR-4755-5p, hsa-miR-4756-5p, hsa-miR-4763-3p, hsa-miR-4768-3p, hsa-miR-4770, hsa-miR-4775, hsa-miR-4778-5p, hsa-miR-4779, hsa-miR-4780, hsa-miR-4786-5p, hsa-miR-4789-5p, hsa-miR-4791, hsa-miR-4795-5p, hsa-miR-4796-3p, hsa-miR-4797-3p, hsa-miR-4799-3p, hsa-miR-4801, hsa-miR-4802-5p, hsa-miR-484, hsa-miR-486-3p, hsa-miR-488-3p, hsa-miR-494-3p, hsa-miR-5001-5p,
hsa-miR-5002-5p, hsa-miR-5004-3p, hsa-miR-5006-3p, hsa-miR-5010-5p, hsa-miR-5011-5p, hsa-miR-507, hsa-miR-5087, hsa-miR-5089-5p, hsa-miR-509-3-5p, hsa-miR-509-5p, hsa-miR-510-3p, hsa-miR-510-5p, hsa-miR-511-3p, hsa-miR-512-3p, hsa-miR-512-5p, hsa-miR-5189-5p, hsa-miR-5190, hsa-miR-5192, hsa-miR-5193, hsa-miR-5194, hsa-miR-519d-3p, hsa-miR-520a-3p, hsa-miR-520b-3p, hsa-miR-520c-3p, hsa-miR-520d-3p,
hsa-miR-520e-3p, hsa-miR-520g-3p, hsa-miR-520h, hsa-miR-526b-3p, hsa-miR-544a, hsa-miR-548a-5p, hsa-miR-548aa, hsa-miR-548ab, hsa-miR-548ad-5p, hsa-miR-548ae-3p, hsa-miR-548ae-5p, hsa-miR-548ah-3p, hsa-miR-548ah-5p, hsa-miR-548aj-3p, hsa-miR-548aj-5p, hsa-miR-548ak, hsa-miR-548am-3p, hsa-miR-548am-5p, hsa-miR-548ap-3p, hsa-miR-548ap-5p, hsa-miR-548aq-3p, hsa-miR-548aq-5p, hsa-miR-548ar-5p, hsa-miR-548as-3p, hsa-miR-548as-5p,
hsa-miR-548at-3p, hsa-miR-548au-5p, hsa-miR-548av-5p, hsa-miR-548aw, hsa-miR-548ay-3p, hsa-miR-548ay-5p, hsa-miR-548az-5p, hsa-miR-548b-3p, hsa-miR-548b-5p, hsa-miR-548bb-5p, hsa-miR-548c-3p, hsa-miR-548c-5p, hsa-miR-548d-5p, hsa-miR-548f-5p, hsa-miR-548g-5p, hsa-miR-548h-5p, hsa-miR-548i, hsa-miR-548j-3p, hsa-miR-548j-5p, hsa-miR-548k, hsa-miR-548l, hsa-miR-548n, hsa-miR-548o-5p, hsa-miR-548t-3p, hsa-miR-548t-5p,
hsa-miR-548u, hsa-miR-548v, hsa-miR-548w, hsa-miR-548x-3p, hsa-miR-548x-5p, hsa-miR-548y, hsa-miR-550a-3p, hsa-miR-556-3p, hsa-miR-556-5p, hsa-miR-557, hsa-miR-5571-3p, hsa-miR-5572, hsa-miR-5581-3p, hsa-miR-5585-3p, hsa-miR-5588-5p, hsa-miR-5589-3p, hsa-miR-5589-5p, hsa-miR-559, hsa-miR-5591-5p, hsa-miR-561-3p, hsa-miR-567, hsa-miR-5681a, hsa-miR-5681b, hsa-miR-569, hsa-miR-5690,
hsa-miR-5693, hsa-miR-5698, hsa-miR-5699-3p, hsa-miR-5700, hsa-miR-5703, hsa-miR-5704, hsa-miR-5787, hsa-miR-582-3p, hsa-miR-584-3p, hsa-miR-586, hsa-miR-597-3p, hsa-miR-603, hsa-miR-6072, hsa-miR-6085, hsa-miR-6086, hsa-miR-6088, hsa-miR-6089, hsa-miR-609, hsa-miR-612, hsa-miR-6124, hsa-miR-6127, hsa-miR-6129, hsa-miR-613, hsa-miR-6130, hsa-miR-6133,
hsa-miR-6134, hsa-miR-615-3p, hsa-miR-6165, hsa-miR-619-5p, hsa-miR-623, hsa-miR-625-5p, hsa-miR-627-3p, hsa-miR-637, hsa-miR-640, hsa-miR-647, hsa-miR-6499-3p, hsa-miR-6504-3p, hsa-miR-6505-5p, hsa-miR-6506-5p, hsa-miR-6509-5p, hsa-miR-651-3p, hsa-miR-6511a-5p, hsa-miR-6511b-5p, hsa-miR-6514-3p, hsa-miR-6514-5p, hsa-miR-6516-5p, hsa-miR-653-5p, hsa-miR-657, hsa-miR-660-3p, hsa-miR-661,
hsa-miR-665, hsa-miR-670-3p, hsa-miR-6721-5p, hsa-miR-6722-3p, hsa-miR-6726-5p, hsa-miR-6727-3p, hsa-miR-6730-5p, hsa-miR-6731-5p, hsa-miR-6734-5p, hsa-miR-6738-5p, hsa-miR-6747-3p, hsa-miR-6748-3p, hsa-miR-6749-3p, hsa-miR-6751-5p, hsa-miR-6752-3p, hsa-miR-6752-5p, hsa-miR-6753-5p, hsa-miR-6754-5p, hsa-miR-6758-5p, hsa-miR-6760-3p, hsa-miR-6763-5p, hsa-miR-6776-5p, hsa-miR-6778-3p, hsa-miR-6778-5p, hsa-miR-6780b-3p,
hsa-miR-6780b-5p, hsa-miR-6783-5p, hsa-miR-6785-3p, hsa-miR-6785-5p, hsa-miR-6788-5p, hsa-miR-6790-3p, hsa-miR-6791-5p, hsa-miR-6792-3p, hsa-miR-6795-3p, hsa-miR-6797-5p, hsa-miR-6799-5p, hsa-miR-6801-3p, hsa-miR-6803-3p, hsa-miR-6803-5p, hsa-miR-6806-5p, hsa-miR-6807-5p, hsa-miR-6810-3p, hsa-miR-6810-5p, hsa-miR-6811-3p, hsa-miR-6811-5p, hsa-miR-6814-5p, hsa-miR-6817-3p, hsa-miR-6821-3p, hsa-miR-6821-5p, hsa-miR-6825-3p,
hsa-miR-6825-5p, hsa-miR-6826-3p, hsa-miR-6827-5p, hsa-miR-6831-5p, hsa-miR-6835-5p, hsa-miR-6838-3p, hsa-miR-6840-3p, hsa-miR-6842-5p, hsa-miR-6846-3p, hsa-miR-6847-3p, hsa-miR-6851-5p, hsa-miR-6857-5p, hsa-miR-6860, hsa-miR-6864-5p, hsa-miR-6865-3p, hsa-miR-6867-5p, hsa-miR-6870-5p, hsa-miR-6872-3p, hsa-miR-6873-3p, hsa-miR-6878-5p, hsa-miR-6880-5p, hsa-miR-6883-3p, hsa-miR-6883-5p, hsa-miR-6887-3p, hsa-miR-6888-3p,
hsa-miR-6891-3p, hsa-miR-6891-5p, hsa-miR-6895-3p, hsa-miR-7-1-3p, hsa-miR-7-5p, hsa-miR-708-5p, hsa-miR-7106-5p, hsa-miR-7110-3p, hsa-miR-7110-5p, hsa-miR-7111-5p, hsa-miR-7158-3p, hsa-miR-7161-5p, hsa-miR-744-5p, hsa-miR-7515, hsa-miR-761, hsa-miR-762, hsa-miR-764, hsa-miR-765, hsa-miR-766-5p, hsa-miR-769-5p, hsa-miR-7847-3p, hsa-miR-7850-5p, hsa-miR-7855-5p, hsa-miR-7975, hsa-miR-7977,
hsa-miR-8054, hsa-miR-8055, hsa-miR-8059, hsa-miR-8064, hsa-miR-8068, hsa-miR-8082, hsa-miR-8085, hsa-miR-8087, hsa-miR-8485, hsa-miR-873-5p, hsa-miR-876-3p, hsa-miR-877-3p, hsa-miR-9-5p, hsa-miR-920, hsa-miR-92a-2-5p, hsa-miR-92b-3p, hsa-miR-93-5p, hsa-miR-939-3p, hsa-miR-939-5p, hsa-miR-944, hsa-miR-98-3p
